corneal disease
Homo sapiens, Alliance of Genome Resources disease annotations

An eye disease that affects the cornea, which is the transparent surface of the eye that assists in light refraction.

Identifier: DOID:10124
Synonyms: corneal diseases
Parent terms: is a eye disease
Child terms with annotated genes: pterygium (14); sclerocornea (13); cornea plana (1); megalocornea (2); ring dermoid of cornea (1); keratoconus (15); corneal edema (1); trachoma (6); corneal neovascularization (8); corneal degeneration (1); corneal dystrophy (32); keratitis (20); Brittle Cornea Syndrome (2); Corneal Opacity (10)
Evidence codes: IAGP association of genotype and phenotype; IDA direct assay; IEA electronic annotation; IMP mutant phenotype

Associated genes (7):
- CD274 (CD274 molecule): implicated via orthology, IEA based on Cd274 (Rno)
- CD4 (CD4 molecule): implicated via orthology, IEA based on Cd4 (Rno)
- CD86 (CD86 molecule): marker via orthology, IEA based on Cd86 (Rno)
- IL1RN (interleukin 1 receptor antagonist): implicated, IMP PMID:23723965
- NEUROG1 (neurogenin 1): implicated, IAGP
- TLR2 (toll like receptor 2): marker via orthology, IEA based on Tlr2 (Rno)
- TNFAIP6 (TNF alpha induced protein 6): implicated, IDA PMID:20837529

Further genes annotated to more specific terms (96):
AGBL1, ALDH18A1, APOE, B3GLCT, BCL2L2, BDNF, BMP4, C3, CAPRIN2, CAT, CCR5, CDKN1A, CHRDL1, CHST4, CHST5, CHST6, CLU, CNTF, COL17A1, COL1A1, COL8A2, CPAMD8, CXCL8, CYP1B1, CYP4V2,
DCN, DDR2, ELN, ELOVL4, FGA, FGF2, FLG, FLT1, FOXC1, FOXE3, GJB2, GRHL2, GSN, GSTM1, HGF, HLA-B, HMGN2, IL10, IL17A, IL1A, IL1B, IL6, ITGAV, KDR, KERA,
KRT12, KRT3, LOXHD1, LTBP2, MCOLN1, MIR122, MMP14, MMP2, MMP9, MUC16, MUC4, MUC5AC, NLRP3, OGG1, OVOL2, PAX6, PECAM1, PIKFYVE, PITX2, PITX3, PLCB3, PON1, PPIP5K2, PRDM5, PRDX3,
PXDN, PYCR1, RAD54L, SERPINF1, SLC4A11, TACSTD2, TCF4, TEAD1, TGFBI, TLR4, TNF, TP53, TREM1, TSC1, TUBA3D, UBIAD1, VEGFA, VEGFC, VSX1, ZEB1, ZNF469
